IKBKE
Homo sapiens, Harmonizome dataset KEA Substrates of Kinases

inhibitor of kappa light polypeptide gene enhancer in B-cells, kinase epsilon. IKBKE is a noncanonical I-kappa-B (see MIM 164008) kinase (IKK) that is essential for regulating antiviral signaling pathways. IKBKE has also been identified as a breast cancer (MIM 114480) oncogene and is amplified and overexpressed in over 30% of breast carcinomas and breast cancer cell lines (Hutti et al., 2009 [PubMed 19481526]).[supplied by OMIM, Oct 2009] (NCBI Entrez Gene Database, 9641)

Link: http://www.ncbi.nlm.nih.gov/gene/9641
Set type: kinase
Association: substrate-kinase associations from low-throughput or high-throughput phosphoproteomics data
Measurement: association by data aggregation

Genes (12):
- FOXO3 (forkhead box O3)
- SIKE1 (suppressor of IKBKE 1)
- IRF3 (interferon regulatory factor 3)
- CYLD (CYLD lysine 63 deubiquitinase)
- IRF7 (interferon regulatory factor 7)
- ESR1 (estrogen receptor 1)
- RELA (RELA proto-oncogene, NF-kB subunit)
- PELI1 (pellino E3 ubiquitin protein ligase 1)
- TBKBP1 (TBK1 binding protein 1)
- IKBKE (inhibitor of nuclear factor kappa B kinase subunit epsilon)
- STAT1 (signal transducer and activator of transcription 1)
- NFKBIA (NFKB inhibitor alpha)
